Organism: Homo sapiens
Source: ChEA3 tissue library, muscle
Content: genes co-expressed with the factor in samples of this tissue

Co-expressed genes (300):
PDXP, ZNF48, ZNF428, TSEN54, SCAMP5, ATP6AP1, RPL8, ISYNA1, DHRS13, NICOL1, TLNRD1, STRN4, H1-10, FBLL1, AGAP3, NT5C, SOX4, CACFD1, PAFAH1B3, BCAR1, NUDT16L1, LYPLA2, XKR8, RAC3, DIPK1B,
LSR, LLGL2, AGRN, CIB2, FOXC1, GSTP1, COL18A1, TUBB8B, FAM241B, RHOT2, BEX5, CADM4, ZCCHC3, ATP6V0B, GCK, WDR18, REEP2, C1orf35, MCRIP1, NAT14, SOX12, CSK, KCNA5, TEDC2, TMEM141,
SMIM1, GPR27, MMP23B, MRPL28, RNASEH2C, BIRC7, SEMA5B, BEX4, DHX30, CKB, NELFA, TMEM259, KCNH2, CSNK1E, RP11-554D14.2, NME4, PTDSS2, FLOT2, CHST10, MIR1915HG, RASL11B, KLHDC8B, TPM1, NECTIN2, RBM10,
GRK6, MCM3, GRID1, MARCKSL1, CAMSAP3, APOE, NKAIN4, MACROH2A2, CHMP4C, MYL7, C1orf122, NSUN5P2, TM7SF2, ABCG4, DDR1, EFNA1, ANK3, TMEM160, FAHD2CP, SHC2, PNKD, PRKCZ, H3P6, CENPVL3, SLC18A3,
KLHDC7A, NR2F6, TMEM121, GATA4, POLD1, MGAT3, WDR6, RASSF7, CENPVL1, RP11-141O19.1, PCDHA12, CSAG3, PHGDH, NELFB, BAK1, SPINT2, PAK4, PYGO2, JPT2, PATZ1, JUP, PUF60, MVB12A, KAT7, SESN2,
SPINDOC, TCOF1, TRIM28, RTN4R, HNRNPA0, CMTM3, MAGED2, FSCN3, TPRN, SF3B2, SEPTIN5, DYNC2I2, AKIRIN1, H3P36, PRRT2, KMT5C, RTL8A, LRFN1, TELO2, B3GALT6, GGTLC3, PIGS, FGF8, NT5C3B, CD2BP2,
HIC2, COQ8B, CGNL1, GDI1, FZD8, DGCR2, CSPG5, DAPK3, NAXE, TMEM185A, ZC4H2, ARF1, DPYSL4, SIPA1L2, SLC25A6, RHPN1, PODXL2, KIF1A, EDARADD, RP11-536C10.21, SACK1H, ASPG, GALE, EBP, MED22,
TIMM13, TRIM11, RPS19BP1, KRT8, LDLRAD2, SLC25A5, MZT2B, EMID1, PRMT6, EMILIN2, MZT2A, ARHGAP1, CSRP2, CPSF1, SMIM10L2B, DVL2, MIDN, GRB7, SMARCB1, YTHDF2, LAMA5, H3-3A, MMP15, SMARCA4, HAGHL,
TMEM9, CHTF8, CRIP2, MEX3A, PIN1, OGDHL, TMC6, CU104787.1, SLC22A17, KRT18, PTH1R, CDT1, CBS, CACNA1B, SLC12A9, CTXN1, LRATD2, GIPC1, PKMYT1, SLC25A10, POMT2, LRRC24, LRFN4, TUBB2A, PIGQ,
MYL9, UBE2D2, BEX2, IGSF3, CHTF18, EPHB3, RAB6B, TONSL, RBM11, SMO, ERF, NUP210, PITPNM1, C19orf25, RPS9, CLGN, TUBBP5, TENT5B, CTRL, ITM2C, KCTD17, CERS4, SSBP4, LIG1, NRTN,
PAXX, ERBB2, CBX4, SIX3, GP1BB, TMEM106C, CFC1B, NKIRAS2, TGIF2, NTHL1, YARS1, FAAP20, USP11, CARMIL3, GTPBP1, KCTD15, CELSR1, EZR, PRRC2A, RALY, DUSP15, CDH2, GPRASP2, CLTRN, RPS6KA1,
AHCY, KHDRBS1, SMG5, SLC25A39, TMEM179, DMRTC1B, SREBF2, RPS2, IL11RA, RPS8, UPF3B, C1orf159, MYL6, FZD2, TMEM144, NOP56P1, HSD17B10, HMGB3, SIX5, ELAVL1, HACL2, CRIP1, FBXL19, KIF26B, AQP10

Transcription factor: HES4 (hes family bHLH transcription factor 4)
